negative regulation of protein localization to nucleolus
Mus musculus, Gene Ontology annotations

Any process that stops, prevents or reduces the frequency, rate or extent of protein localization to nucleolus.

Identifier: GO:1904750
Synonyms: down regulation of protein localisation in nucleolus; down regulation of protein localisation to nucleolus; down regulation of protein localization in nucleolus; down regulation of protein localization to nucleolus; down-regulation of protein localisation in nucleolus; down-regulation of protein localisation to nucleolus
Parent terms: is a negative regulation of protein localization to nucleus; is a regulation of protein localization to nucleolus
Regulates: negatively regulates protein localization to nucleolus
Aspect: biological process
Evidence codes: IDA direct assay; IEA electronic annotation; ISO sequence orthology

Genes annotated directly (3):
- Cdkn2a (cyclin dependent kinase inhibitor 2A): involved in, IDA (part of negative regulation of ribosome biogenesis) PMID:20513429
- Cops9 (COP9 signalosome subunit 9): involved in, ISO
- Polr1a (polymerase (RNA) I polypeptide A): involved in, IEA; ISO
